Organism: Homo sapiens
Source: Harmonizome dataset GDSC Cell Line Gene Expression Profiles
Set type: cell line
Association: gene-cell line associations by differential expression of gene across cell lines
Measurement: gene expression by microarray

High expression (173):
CCDC93, RAPGEF3, ZNF205, CTNS, PAX8, TELO2, HPS1, GPRC5C, NYX, MACROD1, CA12, CCDC51, POLR2L, STX18, UROS, SPON1, GNPDA1, PCSK5, MGMT, BCO1, ADAM2, GRIP1, TSPAN4, BCKDK, SLC12A9,
LMAN2L, APEH, MEGF9, EVX1, AP5Z1, TIMM22, CAD, AMDHD2, CCHCR1, HIPK2, PITPNM1, XAB2, MTNR1B, VPS35, SLC66A3, GRB14, RNF123, ANK1, DUSP3, UNG, AFG3L2, POR, CLCN7, LAMC1, GTPBP6,
IQSEC2, ENTPD2, CST8, DDX31, CDK10, FGF18, NECAB3, PAX2, SLC2A4RG, PFKM, SCAP, TAF1C, HTR1A, FBXL2, APOM, SLC7A9, PISD, RAB9BP1, OLFML1, KIR2DL1, CTDSPL, AHCY, CDH16, PLEKHB2, PMPCA,
GAL3ST1, ECHS1, SLC2A6, COMMD4, SLC4A2, DNAJC8, SURF1, GPX4, MFHAS1, IFRD2, ARSL, TRAPPC2L, CXCR6, ATP6V0C, NLRX1, RAD9A, ENOSF1, TALDO1, MCRS1, EFNA5, FGFR4, SLC25A23, MTCL1, LOC400655, CTF1,
SEH1L, PMCHL1, FXYD2, KRT35, MINK1, FABP3, DDX3X, RFNG, TBCD, USP14, ADAM30, MEPCE, NUDT18, PCDHGB6, ALDH9A1, TPCN1, SLC26A2, ASB9, PPP2R5A, AMBP, BIN1, SMG7-AS1, KLF15, GRN, CCDC86,
RPUSD2, ADORA1, ARMC7, CARD10, UCKL1, CLCF1, UGT2B4, IMP4, NOSIP, PNPLA4, DECR2, PMM2, GCAT, UAP1L1, CSF2RA, STAG1, FBXO9, ELAC2, CYP2B6, SLC25A10, COA3, GLRA1, G6PD, NQO1, UCN,
TUBA1C, GJA8, TEX13A, HOXA2, TLL2, FSCN2, ADCY6, SLC38A1, SHPK, VPS11, EPN2, GMEB2, GEMIN4, ZMYM3, TEX264, SLC37A4, TRHDE, ABHD11, TAOK2, MRPL28, CYP2C9, FLCN, TOM1L1

Low expression (87):
RAB8A, DGKA, SKIC3, DDI2, DUSP10, DENND4A, PDK3, BAG2, OASL, ELOA, TMOD3, ZFR, NR3C1, HOXC10, ZNF117, CHD1, ADCY3, TBCCD1, JAK1, FAM32A, RNF103, GRM8, KCTD15, UBB, TYW2,
TRIM13, SQLE, DENR, KCTD12, ZKSCAN8, ARAP2, CLK1, NGDN, RAB33A, CRYBG1, PTPRO, EXOC1, STEAP1, SRP72, ACP1, IFNGR1, SRP54, MYO5A, CPM, CREB1, FBXO41, TAB2, ZFP69B, UBE2L6, PTN,
ZNF7, DNAJC17, PDCD2, LCMT2, NPPA, TBX6, ST8SIA3, ZBTB6, ITGB1BP1, GIPC2, MTHFR, ZNF140, TP63, RBBP5, RAB28, ITK, CENPC, TMED2, NECAP1, CDK6, IRF9, CDH10, SCFD1, FBXW7, NRP2,
AKAP11, RCAN3, DCAF13, ELL2, ZKSCAN4, ELK4, ARHGAP24, H2AJ, F2R, KCTD20, PSME4, REEP1

Gene list: HEC-1
